Gene list: cellular response to interleukin-1
Species: Homo sapiens
Database: Harmonizome dataset GO Biological Process Annotations 2015
Description: Any process that results in a change in state or activity of a cell (in terms of movement, secretion, enzyme production, gene expression, etc.) as a result of an interleukin-1 stimulus. (Gene Ontology, GO_0071347)
Link: http://amigo.geneontology.org/amigo/term/GO:0071347
Set type: biological process

Genes (35):
ADAMTS12, CCL5, CAMP, FGB, HYAL3, CCL3, KLF2, ICAM1, CYP11A1, HYAL2, NKX3-1, CACTIN, SOX9, CCL2, RBMX, IL17A, IL6, MAPK9, HAS2, CXCL8, ADAMTS7, APOE, PTGIS, HYAL1, ACOD1,
LCN2, HIF1A, RELA, SFRP1, DAB2IP, NFKB1, MYLK3, ANKRD1, PYCARD, EDN1
